Organism: Homo sapiens
Source: miEAA, miRWalk GO mature

microRNAs (37):
hsa-miR-98-5p hsa-miR-590-3p hsa-miR-92a-3p hsa-miR-7-5p hsa-miR-331-3p hsa-miR-18b-5p hsa-miR-335-5p hsa-miR-26a-5p hsa-let-7b-5p hsa-miR-615-3p hsa-miR-92b-3p hsa-miR-21-5p hsa-miR-3157-5p hsa-miR-186-5p hsa-miR-16-5p hsa-miR-744-5p hsa-miR-149-5p hsa-miR-192-5p hsa-miR-877-3p hsa-miR-222-3p hsa-miR-320a-3p hsa-miR-155-5p hsa-miR-34a-5p hsa-miR-375-3p hsa-miR-29b-3p
hsa-miR-215-5p hsa-miR-204-5p hsa-miR-941 hsa-miR-125b-5p hsa-miR-145-5p hsa-miR-326 hsa-let-7e-5p hsa-let-7a-5p hsa-miR-17-5p hsa-miR-9-5p hsa-miR-26b-5p hsa-miR-1-3p

microRNA set: GO0006501 c terminal protein lipidation
